Organism: Canis lupus familiaris
Source: Gene Ontology annotations
Aspect: biological process
Evidence codes: IBA biological aspect of ancestor; IEA electronic annotation; ISS sequence or structural similarity

Genes annotated directly (5):
- A0A8I3NBQ2: involved in, IEA
- ADK (adenosine kinase): involved in, IEA
- HPRT1 (hypoxanthine phosphoribosyltransferase 1): involved in, IEA; ISS
- PGM2 (phosphoglucomutase 2): involved in, IBA; IEA
- PRTFDC1 (phosphoribosyl transferase domain containing 1): involved in, IEA

GO term: purine ribonucleoside salvage
Any process which produces a purine nucleoside from derivatives of it, without de novo synthesis.
Identifier: GO:0006166
Parent terms: is a purine-containing compound salvage; is a nucleoside salvage; is a purine ribonucleoside biosynthetic process
